glyoxylate oxidase activity
Rattus norvegicus, Gene Ontology annotations

Catalysis of the reaction: glyoxylate + H2O + O2 = H2O2 + H+ + oxalate.

Identifier: GO:0047969
Parent terms: is a oxidoreductase activity, acting on the aldehyde or oxo group of donors, oxygen as acceptor
Aspect: molecular function
Evidence codes: IEA electronic annotation; ISO sequence orthology; ISS sequence or structural similarity

Genes annotated directly (1):
- Hao1 (hydroxyacid oxidase 1): enables, IEA; ISS; ISO
